Transcription factor: RGT1 (Rgt1p)
Species: Saccharomyces cerevisiae
Database: TFLink, small-scale evidence

Targets (12):
- CUP1-1 (metallothionein CUP1-1): array technology/partial DNA sequence identification by hybridization,reverse transcription pcr [Yeastract]; PMID 20810924, 20385592, 24170807
- CUP1-2 (metallothionein CUP1-2): reverse transcription pcr [Yeastract]; PMID 20810924, 24170807
- FLO11 (Flo11p): northern blot [Yeastract]; PMID 25009170, 24170807
- HXK2 (hexokinase 2): chromatin immunoprecipitation assay,tag visualisation by enzyme assay [GTRD,Yeastract]; PMID 15705057, 16528100, 27924024, 24170807
- HXT1 (hexose transporter HXT1): array technology/partial DNA sequence identification by hybridization,chromatin immunoprecipitation array,chromatin immunoprecipitation assay,tag visualisation by enzyme assay [GTRD,Yeastract]; PMID 7862149, 16400179, 15343339, 20385592, 12861007, 16709784 and 8 more
- HXT2 (hexose transporter HXT2): chromatin immunoprecipitation assay,electrophoretic mobility shift assay,tag visualisation by enzyme assay [GTRD,Yeastract]; PMID 28961268, 7862149, 12861007, 27924024, 8816466, 24170807
- HXT3 (hexose transporter HXT3): chromatin immunoprecipitation assay,tag visualisation by enzyme assay [GTRD,Yeastract]; PMID 7862149, 16400179, 12861007, 27924024, 24170807, 21748783
- HXT4 (hexose transporter HXT4): chromatin immunoprecipitation assay,electrophoretic mobility shift assay,reverse transcription pcr,tag visualisation by enzyme assay [GTRD,Yeastract]; PMID 7862149, 11287149, 20810924, 27924024, 8816466, 24170807
- MIG2 (Mig2p): chromatin immunoprecipitation assay,reverse transcription pcr,tag visualisation by enzyme assay [GTRD,Yeastract]; PMID 20810924, 14871952, 27924024, 24170807
- MTH1 (Mth1p): chromatin immunoprecipitation assay,reverse transcription pcr [GTRD,Yeastract]; PMID 20810924, 27924024, 24170807
- SNF3 (glucose sensor): tag visualisation by enzyme assay [Yeastract]; PMID 7862149, 24170807
- SUC2 (beta-fructofuranosidase SUC2): chromatin immunoprecipitation assay,enzymatic study [GTRD,Yeastract]; PMID 27924024, 24170807, 25810078
